Embolic Infarction, Middle Cerebral Artery
Homo sapiens, DisGeNET, curated associations

UMLS: C0751847
Class: Disease or Syndrome

Associated genes (34):
- ADORA1 (adenosine A1 receptor): score 0.30; CTD; 1 papers
- ALOX5 (arachidonate 5-lipoxygenase): score 0.30; CTD; 1 papers
- ATF3 (activating transcription factor 3): score 0.30; CTD; 1 papers
- C3 (complement C3): score 0.30; CTD; 1 papers
- SERPINH1 (serpin family H member 1): score 0.30; CTD; 1 papers
- EDN1 (endothelin 1): score 0.30; CTD; 1 papers
- FOS (Fos proto-oncogene, AP-1 transcription factor subunit): score 0.30; CTD; 1 papers
- GABRA6 (gamma-aminobutyric acid type A receptor subunit alpha6): score 0.30; CTD; 1 papers
- CXCL2 (C-X-C motif chemokine ligand 2): score 0.30; CTD; 1 papers
- HSPD1 (heat shock protein family D (Hsp60) member 1): score 0.30; CTD; 1 papers
- ICAM1 (intercellular adhesion molecule 1): score 0.30; CTD; 1 papers
- IGF1 (insulin like growth factor 1): score 0.30; CTD; 1 papers
- IL1B (interleukin 1 beta): score 0.30; CTD; 1 papers
- IL6 (interleukin 6): score 0.30; CTD; 3 papers
- IL6ST (interleukin 6 cytokine family signal transducer): score 0.30; CTD; 1 papers
- CXCR2 (C-X-C motif chemokine receptor 2): score 0.30; CTD; 1 papers
- IL11 (interleukin 11): score 0.30; CTD; 1 papers
- JUNB (JunB proto-oncogene, AP-1 transcription factor subunit): score 0.30; CTD; 1 papers
- MMP9 (matrix metallopeptidase 9): score 0.30; CTD; 1 papers
- NGF (nerve growth factor): score 0.30; CTD; 1 papers
- PLAT (plasminogen activator, tissue type): score 0.30; CTD; 4 papers
- PLAU (plasminogen activator, urokinase): score 0.30; CTD; 3 papers
- PLD1 (phospholipase D1): score 0.30; CTD; 1 papers
- S100A5 (S100 calcium binding protein A5): score 0.30; CTD; 1 papers
- CCL2 (C-C motif chemokine ligand 2): score 0.30; CTD; 3 papers
- CCL7 (C-C motif chemokine ligand 7): score 0.30; CTD; 1 papers
- SOD2 (superoxide dismutase 2): score 0.30; CTD; 1 papers
- STAT3 (signal transducer and activator of transcription 3): score 0.30; CTD; 1 papers
- TNFAIP6 (TNF alpha induced protein 6): score 0.30; CTD; 1 papers
- XDH (xanthine dehydrogenase): score 0.30; CTD; 1 papers
- FGF21 (fibroblast growth factor 21): score 0.30; CTD; 1 papers
- IL22 (interleukin 22): score 0.30; CTD; 1 papers
- SMOX (spermine oxidase): score 0.30; CTD; 1 papers
- SPHK2 (sphingosine kinase 2): score 0.30; CTD; 1 papers
